Organism: Homo sapiens
Source: Harmonizome dataset GO Biological Process Annotations 2015
Set type: biological process

Genes (7):
- TDP1 (tyrosyl-DNA phosphodiesterase 1)
- SIRT1 (sirtuin 1)
- APLF (aprataxin and PNKP like factor)
- APTX (aprataxin)
- TNP1 (transition protein 1)
- LIG4 (DNA ligase 4)
- XRCC1 (X-ray repair cross complementing 1)

Gene set: single strand break repair
The repair of single strand breaks in DNA. Repair of such breaks is mediated by the same enzyme systems as are used in base excision repair. (Gene Ontology, GO_0000012)
Link: http://amigo.geneontology.org/amigo/term/GO:0000012
